# ZNF701 (zinc finger protein 701)

Organism: Homo sapiens
Source: ChEA3 tissue library, adipose
Content: genes co-expressed with the factor in samples of this tissue

Co-expressed genes (299):
KIF27, POLR1HASP, ZNF525, SMIM8, NBPF1, TAOK1, ZNF19, BMS1P1, EDRF1, SPDYE1, ZNF154, MED6, MCPH1, SUGT1, TIMM23B, CC2D2B, RP11-1023L17.1, SLC71A3P, ZNF529, RP3-449O17.1, ZNF718, GPATCH2L, GUSBP2, PKD2L2, ZNF611,
NKAPP1, PARGP1, FER1L5, LRRC37BP1, DET1, INSL6, ALG1L2, ARK2N, RP11-381O7.3, TUNAR, ZNF808, ZNF765, TAF1, ANKRD20A5P, CSNK1G1, CSPG4P11, AC093642.5, CASP8AP2, AC006116.20, ZFP90, BMS1P2, TIRAP, TMF1, NFATC3, PDPK2P,
UHRF2P1, FRG1HP, LRRC37B, CROCCP3, RP11-236F9.2, RP11-295P9.13, TPTE2P2, ADAM21, ZC3H6, ZNF773, USP3, BP-2189O9.2, ZC3H10, DUXAP9, ZC3H12B, CSPG4P10, ADAM20P1, IFT38, WRN, SNX18P3, GANC, TTC6, OR2C3, RPL23AP18, SPDYE5,
RP11-506B6.7, RP11-458D21.5, ROCK1, METTL21EP, SERTAD4BP, ZNF727, RP11-755J8.1, RRN3P2, LASP1NB, ATP6AP1L, SDHAP1, ZNF839, CREB1, ARMH4, ZBTB35, SBF2, FRRS1L, CEP152, SCN1A, RP11-308D16.2, KRT18P31, IQCC, SHISAL2A, BMS1P4, TAS2R12P,
ANKRD18A, SUGT1P3, IGSF5, LINC00680, RPL23AP32, PFN1P2, OR2A1, RP11-507M3.1, XX-CR54.1, PRICKLE2, HNRNPU, RP11-184J23.2, ZNF785, KCNJ13, CTTNBP2NL, RP11-43F13.1, ZNF649, AMZ1, SMIM31, FAM161B, ZNF564, ASXL3, NUDT3, ZNF605, CLSTN2,
ZNF675, ZNF267, CARD14, CECR7, HAPSTR1, SCG3, GTF2IP12, FAM91A1, FUT4, TRIM17, BMS1, BMS1P22, ALG10, GHRL, OR7E12P, ZNF101P2, PARG, CPSF1P1, AF011889.5, RP11-23J9.7, RP11-177B4.1, EEF1DP7, PDPK1, RP11-848P1.9, RP11-353N4.5,
RP11-98J23.2, RP11-574E24.3, GNRHR, ZNF549, CDYL2, EAF1, SYT16, BMS1P17, SPOPL, ZNF550, DNM1P51, SRGAP2, CALCB, AC007875.2, GUCY2C, MTERF1, PSPC1, RPL23AP64, STPG4, ZRANB1, CD99P1, CTNNA2, RP11-100G15.12, RP11-686G8.1, LINC00674,
ZNF608, ZNF417, SHISA6, PRSS51, BEAN1, RP11-33B1.1, AC092835.2, KRT18P7, BP-2171C21.2, OBI1, PDXDC2P, PTCHD3P1, AC129778.2, RCL1, TMEM161B, PRELID2, CTB-167G5.6, RP3-454G6.2, RP11-128B16.5, ZNF141, RPL18P10, GOLGA8M, ZNF839P1, SEPTIN14P19, SNX18P26,
SPECC1L-ADORA2A, RP11-52B19.10, RP11-119D9.4, DIS3L2, CCDC196, YTHDF3, AC130709.1, AC007283.4, WHAMMP3, ZPR1P1, RP11-465B22.3, CCDC32, PDPR, AC009120.3, RSU1P2, CFAP47, RP11-504P24.3, ANKRD20A1, KRT18P60, VSTM2A, UBE2Q2P1, TMEM260, KIZ, CDH9, HSD3BP4,
TMEM191C, DUSP19, RP11-15H20.8, RP11-885B4.2, CTD-2562G15.2, SERPINA15P, ENPP7P1, ZP3RP, TPTE2P5, RPL23AP34, RPL23AP11, TANGO6, CEP164P1, RP11-815J4.6, CCDC150P1, HLA-L, RP5-1021I20.4, RP11-346M5.1, PTEN, AC004381.8, RP11-466F5.6, OR52H2P, ALPP, ZNF137P, RSU1P3,
OR2A42, ZNF518A, RP11-508N22.9, PPP1R2, VMA12, RP1-131F15.2, RP11-403I13.4, SPDYE18, RPL13P6, RIC1, LRRC37A4P, UBXN8, MGAM2, RP11-848G14.2, SRARP, RP11-697N18.3, LRRC7, HNRNPA1P68, RP11-330M2.4, RPS10P28, TTC21B, PRR4, KCNJ10, KRT8P39, GJA9,
RPS10P14, R3HDML, GLUD1P3, PZP2P, RPL23AP53, RP13-726E6.2, PFN1P4, SRP54-AS1, HSPA14, CTD-2547E10.6, ACKR5, MKRN3, OR2A4, RP13-210D15.4, FAM91A3P, SIGLEC11, ENPP7P4, GPR79P, SCAMP1, RP11-433C9.3, BX004987.1, ANOS2P, AC000095.12, RP11-260N14.1
